Organism: Homo sapiens
Source: DSigDB
Evidence: PubChem bioassay activity

Targets (9):
- DRD3 (dopamine receptor D3)
- KCNH2 (potassium voltage-gated channel subfamily H member 2): Potency 1.0 uM
- DRD2 (dopamine receptor D2)
- NFE2L2 (NFE2 like bZIP transcription factor 2): Ratio Potency (uM) 13.3322 uM
- ESR2 (estrogen receptor 2)
- MAP4K2 (mitogen-activated protein kinase kinase kinase kinase 2)
- NPSR1 (neuropeptide S receptor 1): Potency 12.5893 uM
- ESR1 (estrogen receptor 1)
- ABCB1 (ATP binding cassette subfamily B member 1)

Compound: cinnarizine
